Organism: Rattus norvegicus
Source: Gene Ontology annotations
Aspect: biological process
Evidence codes: IEA electronic annotation; ISO sequence orthology; ISS sequence or structural similarity

Genes annotated directly (4):
- Atp8a1 (ATPase phospholipid transporting 8A1): involved in, IEA; ISO
- Atp8a2 (ATPase phospholipid transporting 8A2): involved in, IEA; ISO
- Abcb4 (ATP binding cassette subfamily B member 4): involved in, ISS; ISO
- Cdc50a (cell division cycle 50 P4-ATPase accessory subunit A): involved in, ISO

Further genes annotated to more specific terms (2):
- Faslg (Fas ligand)
- Xrcc4 (X-ray repair cross complementing 4)

GO term: positive regulation of phospholipid translocation
Any process that increases the frequency, rate or extent of the translocation, or flipping, of phospholipid molecules from one monolayer of a membrane bilayer to the opposite monolayer.
Identifier: GO:0061092
Parent terms: is a positive regulation of cellular component organization; is a regulation of phospholipid translocation; is a positive regulation of phospholipid transport
Regulates: positively regulates phospholipid translocation
Child terms with annotated genes: positive regulation of phosphatidylserine exposure on apoptotic cell surface (2)
